Organism: Homo sapiens
Source: Probes & Drugs

Targets (11):
- ALDH1A1 (aldehyde dehydrogenase 1 family member A1): biochemical pActivity 4.4
- FBXO3 (F-box protein 3): biochemical pActivity 5.8
- FFP: biochemical pActivity 4.1
- GAA (alpha glucosidase): biochemical pActivity 4.45
- HPGD (15-hydroxyprostaglandin dehydrogenase): biochemical pActivity 4.6
- KDM4E (lysine demethylase 4E): biochemical pActivity 6.1
- KMT2A (lysine methyltransferase 2A): biochemical pActivity 4.9
- MAPK1 (mitogen-activated protein kinase 1): biochemical pActivity 4.65
- MAPT (microtubule associated protein tau): biochemical pActivity 4.75
- MEN1 (menin 1): biochemical pActivity 4.9
- PHKA2 (phosphorylase kinase regulatory subunit alpha 2): biochemical pActivity 4.4

Compound: RIFAMPICIN
